# TG(18:3(6Z,9Z,12Z)/20:3n6/20:3n6)

Organism: Homo sapiens
Source: Harmonizome dataset HMDB Metabolites of Enzymes
Set type: metabolite
Association: protein-metabolite associations by manual literature curation
Measurement: association by literature curation

Genes (34):
SLC27A1, PNLIP, P4HB, APOA5, CEL, APOC3, CES1, MTTP, DGAT2, CETP, APOB, LIPG, PNPLA4, APOA1, PNLIPRP2, PLB1, MGLL, CPT1B, CD36, MOGAT1, PNLIPRP1, APOA4, LIPE, LIPC, MOGAT3,
CPT1A, DGAT1, APOE, CPT2, LIPF, MOGAT2, LPL, PNPLA3, LIPA

Link: http://www.hmdb.ca/metabolites/HMDB53099
